Organism: Pseudomonas aeruginosa PAO1
Source: Gene Ontology annotations
Aspect: biological process
Evidence codes: IBA biological aspect of ancestor; IEA electronic annotation

Genes annotated directly (3):
- rodA (rod shape-determining protein): involved in, IEA
- ftsW (cell division protein FtsW): involved in, IEA
- PA4562 (hypothetical protein): involved in, IBA; IEA

GO term: lipid-linked peptidoglycan transport
The directed movement of lipid-linked peptidoglycans into, out of or within a cell, or between cells, by means of some agent such as a transporter or pore.
Identifier: GO:0015836
Synonyms: lipid-linked murein transport
Parent terms: is a peptidoglycan transport
